Organism: Homo sapiens
Source: Probes & Drugs

Targets (9):
- MAPT (microtubule associated protein tau): biochemical pActivity 4.4
- RORC (RAR related orphan receptor C): biochemical pActivity 4.85
- NPC1 (NPC intracellular cholesterol transporter 1): biochemical pActivity 5.55
- MEN1 (menin 1): biochemical pActivity 4.95
- ALDH1A1 (aldehyde dehydrogenase 1 family member A1): biochemical pActivity 4.4
- KDM4E (lysine demethylase 4E): biochemical pActivity 4.45
- LMNA (lamin A/C): biochemical pActivity 4.5
- RAB9A (RAB9A, member RAS oncogene family): biochemical pActivity 5.65
- KMT2A (lysine methyltransferase 2A): biochemical pActivity 4.95

Compound: WAY-346713
